# GOBP_SYNAPSE_PRUNING

Organism: Mus musculus
Source: MSigDB 2026.2.Mm, GO biological process

synapse pruning

Members (21):
Adgrb3, Adgrg1, C1qa, C1qb, C1qc, C1ql1, C3, Casp3, Cd47, Cdk5, Cx3cr1, Epha4, Itgam, Itgb1, Kcnk13, Ngef, Plxnc1, Sarm1, Trem2, Vangl2, Xkr8

Exact source: GO:0098883
